# Eats eggs wheat dairy sugar 6144 5

Organism: Homo sapiens
Source: Enrichr library UK Biobank GWAS v1
Set type: genes mapped to variants associated with a trait
Resource: https://www.ukbiobank.ac.uk/tag/gwas/

Genes (27):
DDR1 HERC3 TTLL11 TMEM17 FOXP1 PPP1R3B MYT1 SATB1 XKR6 SLC39A8 HLA-DQB1 HLA-DQA1 TCF7L2 PRRT1 GALNT2 LONRF2 UBE2Z PAWR HLA-B SH3RF2 SETD2 POLR3H OR2H2 RPL10L MFHAS1
FGF21 CYP2D6
